MP_ABSENT_LUNGS
Mus musculus, MSigDB 2026.2.Mm, Mammalian Phenotype Ontology

absence of the paired lobed visceral organs of respiration in the pulmonary cavity of the thorax where aeration of the blood normally occurs

Exact source: MP:0001181

Members (5):
- Atmin (ATM interactor)
- Dynll1 (dynein light chain LC8-type 1)
- Fgf10 (fibroblast growth factor 10)
- Fgfr2 (fibroblast growth factor receptor 2)
- Rdh10 (retinol dehydrogenase 10 (all-trans))
